# Erythroleukemia

Organism: Homo sapiens
Source: Harmonizome dataset DISEASES Text-mining Gene-Disease Association Evidence Scores 2025
Set type: disease
Association: gene-disease associations from automated text-mining of biomedical literature
Measurement: association by text-mining

Genes (442):
GATA1, NPTN, SPI1, EPOR, KLF1, GYPA, EPO, GPM6B, TFRC, CD34, MYB, IL3, JAK2, ALAS2, TAL1, EMB, FECH, GATA2, ABL1, ZFPM1, LDB1, ITGA2B, MYC, TP53, LDB2,
KITLG, FLI1, RUNX1, FLT3, STAT5B, KIT, STAT5A, GFI1B, THRA, LMO2, NFE2, ITGB3, CBFA2T3, ANXA5, BCL2, ACTB, SLC25A37, KDM1A, GFI1, CSF2, CEBPA, GAPDH, HBE1, AKT1, CPOX,
STAT3, IL2, ABCB10, PRM3, NPM1, CD4, CD8A, PTPRC, HDAC1, BCL11A, CTCF, CASP3, HBB, THPO, DNMT3A, IFNG, ERVW-1, BCL2L1, ITGAM, SETD2, JUN, PSMA7, BCR, GYPE, HDAC9,
H3C12, NCAM1, TET2, H3-3B, H3C13, ETS1, H3-4, RARA, H3-5, FCGR3A, SRC, PXDNL, PXDN, EPB41, CD19, PIK3CD, PIK3CG, EWSR1, ABCB7, MPL, CD33, IDH2, PIK3CB, UROD, RCOR1,
MATK, FLT3LG, LAMP1, FCGR3B, PIK3CA, MAPK3, NUP98, MEIS1, EPB42, GYPB, AHSP, EGFR, CYCS, FOS, ANPEP, IDH1, LCK, TNF, TCF3, HEBP1, BAX, FN1, KLRD1, RUNX1T1, PRF1,
ASXL1, SPHK1, CSF3, DNMT1, KLRK1, EZH2, MLLT3, MPP1, IL6, CBFA2T2, EP300, ABCB6, NSD1, MTOR, H2BC21, RPS19, KMT2A, MCL1, GRB2, TFR2, ALB, MLF1, SRSF2, C1orf56, JAK1,
CD38, IFNA1, CDK2, HOXA9, SLC25A28, ALAD, SLC25A38, CASP9, NCR1, TGFB1, CCND1, NRAS, HMBS, NCR2, HOXD3, PPOX, IL15, LYL1, CDKN1A, INPP5D, GP9, BCL2L11, DDX41, CENPU, FLII,
HSPA4, CASP8, U2AF1, PRDX3, H1-0, SDHC, GZMB, CD44, FBL, NCR3, EHMT2, ASH2L, SMARCA4, CD36, DNMT3B, SPN, HIF1A, QRSL1, HEMGN, ZNF205, HBD, SCARB2, MX1, HDAC2, MDM2,
FASLG, EGF, SLC25A39, VAV1, PTPN11, MAFK, PTEN, NCOR1, PARP1, PIK3C3, SCARB1, TRIM28, CTNNB1, ALAS1, EGR1, CD48, UROS, CDKN2A, JUND, SLAMF1, PTGIR, ABCB1, WT1, LMNB1, H2BC5,
ERG, LYN, KAT2B, JAK3, NFIA, H2AC18, CXCR4, GAB2, AQP1, AGO2, HBZ, KRAS, SUZ12, LGALS4, PCBP2, TBP, CDK4, DNAJB7, NOTCH1, SDHB, MECOM, RHOXF2B, H2BC15, LMNB2, H2AC20,
MLLT1, SRGN, CD69, BIRC5, KLRC1, CCND2, STAT1, HSP90AA1, HSP90AB1, ZBTB7A, PRDX2, HRAS, YY1, ACO1, FUT4, KLRC2, CDK6, TECR, BDH2, ME2, ANK1, CSF1R, TCF12, SURF2, RAD21,
CDKN1B, DOT1L, CBFB, FCGR2A, CHERP, GP1BA, PRDX6, CD226, E2F4, SLC4A1, RPS6KB1, CLK1, MPO, TESC, RUNX2, RPL11, MLLT10, CALR, LOC102723407, CDKN3, CD2, ETS2, BST2, SLC48A1, ITGAX,
HBG1, KLF3, SAP18, MYCN, IL7R, UBTF, IKZF1, USF1, IL4, SOX6, LACRT, ETV6, FCGR1A, PF4, CREB1, STEAP3, BRD4, NR2C2, CSDE1, PAX5, PBX1, PLCB1, FCGR2B, POU5F1, SETD1A,
CCNA1, GYPC, FLVCR1, CDK1, ESR1, KIR2DL1, RPS5, ERBB2, CSF3R, CCNA2, CREBBP, SEC23B, CCND3, CDH1, IL1B, ATM, TXN, SHC1, MAPKBP1, HAMP, RPL35A, INS, CD7, IRF8, FTH1,
NTRK1, GLIS2, HPRT1, NPY, NFKB1, FERMT3, MCRIP1, PTGS2, IL7, HMOX1, IL3RA, CD86, FLOT1, IGF1, ICAM4, ANXA8, RPL5, PRDM2, CD28, CCNL2, TYK2, CD274, RAB11A, STAG2, VENTX,
E2F1, PRDX1, RAG2, MAPK8, SLC11A2, VWF, TNFRSF10B, GSTA4, RAET1E, MAP2K1, SOCS1, SELL, RELA, SLCO6A1, DHFR2, CD5, SPHK2, TMEM102, HDAC3, H4C7, PTCRA, SMARCA5, REL, PABPC1, PRDM16,
CCNB1, MDFIC, H4C6, PCNA, CENPV, IL10, CSF1, PRMT5, KDM5A, GTF2I, RHD, KRCC1, FOXP3, H2AX, IREB2, PLEK, SP1, DNAH8, KCNH6, TLN1, DHFR, STUB1, PRKACB, NR2C1, RAB27A,
NANOG, AZU1, PRKCA, MYH11, U2AF2, RHOA, TPT1, NUP214, CA2, FES, CXCL12, RHOXF2, CATIP, DROSHA, PRKACG, RAB27B, HBQ1
